negative regulation of protein catabolic process
Homo sapiens, Harmonizome dataset GO Biological Process Annotations 2023

Any process that stops, prevents, or reduces the frequency, rate or extent of the chemical reactions and pathways resulting in the breakdown of a protein by the destruction of the native, active configuration, with or without the hydrolysis of peptide bonds. (Gene Ontology, GO_0042177)

Link: http://amigo.geneontology.org/amigo/term/GO_0042177
Set type: biological process
Association: gene-biological process associations from curated gene annotations
Measurement: association by literature curation

Genes (55):
- ADGRB1 (adhesion G protein-coupled receptor B1)
- AGAP2 (ArfGAP with GTPase domain, ankyrin repeat and PH domain 2)
- ALAD (aminolevulinate dehydratase)
- ANXA2 (annexin A2)
- ATRAID (all-trans retinoic acid induced differentiation factor)
- AZIN1 (antizyme inhibitor 1)
- AZIN2 (antizyme inhibitor 2)
- BANP (BTG3 associated nuclear protein)
- CDK5RAP3 (CDK5 regulatory subunit associated protein 3)
- CST3 (cystatin C)
- CTSA (cathepsin A)
- CYP51A1 (cytochrome P450 family 51 subfamily A member 1)
- DAB2IP (DAB2 interacting protein)
- EGFR (epidermal growth factor receptor)
- F8A1 (coagulation factor VIII associated 1)
- FLNA (filamin A)
- FMN2 (formin 2)
- FURIN (furin, paired basic amino acid cleaving enzyme)
- GABARAPL2 (GABA type A receptor associated protein like 2)
- HMGCR (3-hydroxy-3-methylglutaryl-CoA reductase)
- HSP90AB1 (heat shock protein 90 alpha family class B member 1)
- IL10 (interleukin 10)
- INS (insulin)
- IRAK3 (interleukin 1 receptor associated kinase 3)
- LAMP3 (lysosome associated membrane protein 3)
- MAD2L1 (mitotic arrest deficient 2 like 1)
- MAD2L2 (mitotic arrest deficient 2 like 2)
- MARCHF7 (membrane associated ring-CH-type finger 7)
- MDM4 (MDM4 regulator of p53)
- NELL1 (neural EGFL like 1)
- NQO1 (NAD(P)H quinone dehydrogenase 1)
- OPHN1 (oligophrenin 1)
- PHB1 (prohibitin 1)
- PHF20L1 (PHD finger protein 20 like 1)
- PIN1 (peptidylprolyl cis/trans isomerase, NIMA-interacting 1)
- PRKCG (protein kinase C gamma)
- PSME3IP1 (proteasome activator subunit 3 interacting protein 1)
- PSMF1 (proteasome inhibitor subunit 1)
- PTPN3 (protein tyrosine phosphatase non-receptor type 3)
- RGP1 (RGP1 partner of RAB6A GEF complex)
- RIC1 (RIC1 partner of RAB6A GEF complex)
- RILP (Rab interacting lysosomal protein)
- ROCK1 (Rho associated coiled-coil containing protein kinase 1)
- SERPINB12 (serpin family B member 12)
- SF3B3 (splicing factor 3b subunit 3)
- SIRT2 (sirtuin 2)
- SNCA (synuclein alpha)
- SNRNP70 (small nuclear ribonucleoprotein U1 subunit 70)
- SNX12 (sorting nexin 12)
- SNX3 (sorting nexin 3)
- TIMP1 (TIMP metallopeptidase inhibitor 1)
- TIMP2 (TIMP metallopeptidase inhibitor 2)
- TIMP3 (TIMP metallopeptidase inhibitor 3)
- TIMP4 (TIMP metallopeptidase inhibitor 4)
- TRIM40 (tripartite motif containing 40)
